GO term: Sertoli cell fate commitment
Species: Sus scrofa
Database: Gene Ontology annotations
Description: The process in which the cellular identity of Sertoli cells is acquired and determined.
Identifier: GO:0060010
Parent terms: is a developmental process involved in reproduction; is a epithelial cell fate commitment; part of Sertoli cell differentiation
Aspect: biological process
Evidence codes: IEA electronic annotation

Genes annotated directly (1):
- RARA (retinoic acid receptor alpha): involved in, IEA
